L2d larva Ce
Caenorhabditis elegans, WormBase development annotations

A special second stage larva with altered physiology and developmental potential that leads to formation of dauer larva. At 25 Centigrade, it ranges 25.5-32.5 hours after fertilization, 11.5-18.5 hours after hatch.

Identifier: WBls:0000046
Parent terms: is a occurrent; is a C. elegans life stage occurring during larval stage; part of larva Ce

Genes expressed at this stage (8):
- dex-1 (Dendrite extension defective protein 1): WBPaper00055641
- hsp-4 (Endoplasmic reticulum chaperone BiP homolog;Heat shock 70 kDa protein D): WBPaper00056441
- col-183 (Nematode cuticle collagen N-terminal domain-containing protein): WBPaper00056939
- col-43 (Nematode cuticle collagen N-terminal domain-containing protein): WBPaper00025069
- ets-10 (ETS class transcription factor): WBPaper00056939
- cut-6 (Cuticlin-6): WBPaper00006072
- calu-1 (EF-hand domain-containing protein;Reticulocalbin-3): WBPaper00065201
- daf-12 (Nuclear hormone receptor HR3;Nuclear hormone receptor family member daf-12): WBPaper00004422

Genes expressed at this stage: WBPaper00041930 (4):
- apx-1 (Anterior pharynx in excess protein 1;Delta-like protein;EGF-like domain-containing protein)
- lag-2 (Protein lag-2)
- lin-31 (Protein lin-31)
- lin-12 (lin-12/Notch intracellular domain)
